Set: PMC9122833-LSA-2021-01319 TableS2.xlsx-Sheet 1-Supplementary Table 2 DDR Genes With Deleterious Variants DDR1
Species: Homo sapiens
Database: Enrichr library Rummagene kinases
Study: PMC9122833
Set type: gene sets mined from supplementary tables of open-access papers
Resource: https://rummagene.com/

Genes (169):
BARD1, MUTYH, POLL, NTHL1, BRCA1, FANCG, POLB, DNTT, RAD23A, PARP2, RBBP8, NEIL2, FAN1, PARP4, XRCC6, ERCC5, REV3L, SLX1A, APEX1, TDG, PALB2, CCNH, MCM3, BRCA2, NEIL1,
PRKDC, HES1, FANCI, GTF2H5, UNG, NHEJ1, MGMT, ATRIP, MNAT1, TP53BP1, POLA2, TOP3A, FANCL, MLH3, PMS2, MDC1, POLE3, MCM5, ERCC4, MPG, LIG1, USP1, RAD51D, RFC2, RAD17,
GTF2H2, XPC, RFC1, RAD23B, CHEK1, MSH2, MRE11, CDK7, ERCC6, RNASEH2C, CUL4A, RNASEH2A, PRIM2, MSH6, EME1, EME2, GTF2H1, RIF1, MCM4, FANCM, DDB1, WDR48, ALKBH2, HMGB1, NEIL3,
TOP3B, RAD51C, POLE2, POLD4, MUS81, OGG1, POLD3, FANCA, POLN, SSBP1, POLE4, RAD52, TOPBP1, MBD4, ERCC2, RPA2, FANCF, RAD54B, NBN, FANCC, ERCC8, BRIP1, DDB2, SEM1, RAD51B,
DNA2, RAD9A, UBE2T, RMI1, LIG3, PRIM1, TELO2, MCM6, GTF2H3, POLD1, RPA1, BABAM1, RAD1, XRCC5, ATM, REV1, POLK, MSH3, PARP1, PER1, POLI, POLE, RAD54L, RNASEH1, LIG4,
MLH1, ALKBH3, MCM7, XRCC3, SMUG1, RFC5, PARP3, EXO1, FAAP24, POLH, RAD50, GTF2H2C, ATR, SLX1B, DCLRE1C, XRCC2, RNASEH2B, FANCD2, TP53, XRCC1, SYCP3, CHEK2, RMI2, BLM, RAD51,
POLD2, XRCC4, MCM2, UIMC1, FAAP100, SLX4, FANCE, RFC4, RBX1, ERCC3, PCNA, POLM, ERCC1, HUS1, XPA, RPA3, RFC3, FEN1, GTF2H2C_2
